# PVCL

Organism: Caenorhabditis elegans
Source: Alliance of Genome Resources curated wild-type expression

Ventral cord interneuron, cell body in lumbar ganglion, synapses onto VB and DB motor neurons, formerly called delta.

Genes expressed here (79):
- ace-2 (Carboxylic ester hydrolase): (Nematoda Life Stage, in situ reporter) PMID:12911746
- acr-5 (Acetylcholine receptor subunit alpha-type acr-5): (Nematoda Life Stage, in situ reporter) PMID:33378642
- add-1 (Adducin-related protein 1;Class II aldolase/adducin N-terminal domain-containing protein): (Nematoda Life Stage, in situ reporter) PMID:22307086
- cam-1 (Tyrosine-protein kinase receptor cam-1): (Nematoda Life Stage, in situ reporter) PMID:10556063
- ceh-100 (Homeobox domain-containing protein): (L4 larva Ce, expression assay) PMID:32814896
- ceh-14 (LIM/homeobox protein ceh-14): (L4 larva Ce, in situ reporter) PMID:32814896; (Nematoda Life Stage, in situ reporter) PMID:23608457; 1 more
- ceh-18 (Homeobox protein ceh-18;POU domain protein): (L4 larva Ce, in situ reporter) PMID:32814896
- ceh-21 (Homeobox protein ceh-21): (L4 larva Ce, in situ reporter) PMID:32814896
- ceh-30 (Homeobox protein ceh-30): (L4 larva Ce, in situ reporter) PMID:32814896
- ceh-38 (Homeobox protein ceh-38;One cut domain family member): (L4 larva Ce, in situ reporter) PMID:32814896
- ceh-39 (Homeobox protein ceh-39): (L4 larva Ce, in situ reporter) PMID:32814896
- ceh-41 (Homeobox domain-containing protein): (L4 larva Ce, in situ reporter) PMID:32814896
- ceh-44 (Homeobox protein cut-like ceh-44): (L4 larva Ce, expression assay) PMID:32814896
- ceh-48 (One cut domain family member): (L4 larva Ce, in situ reporter) PMID:32814896
- ceh-58 (Homeobox domain-containing protein): (L4 larva Ce, expression assay) PMID:32814896
- ceh-74 (Homeobox domain-containing protein): (L4 larva Ce, in situ reporter) PMID:32814896
- ceh-82 (Homeobox domain-containing protein): (L4 larva Ce, in situ reporter) PMID:32814896
- ceh-88 (Homeobox domain-containing protein): (L4 larva Ce, in situ reporter) PMID:32814896
- ceh-89 (Homeodomain-only protein): (L4 larva Ce, expression assay) PMID:32814896
- cfi-1 (AT-rich interactive domain-containing protein cfi-1): (Nematoda Life Stage, immunohistochemistry) PMID:11959845
- cho-1 (High-affinity choline transporter 1): (Nematoda Life Stage, in situ reporter) PMID:26705699
- deg-1 (Degenerin deg-1): (Nematoda Life Stage, in situ reporter) PMID:8994058
- deg-3 (Acetylcholine receptor subunit alpha-type deg-3): (Nematoda Life Stage, in situ reporter) PMID:7718248
- des-2 (Acetylcholine receptor DES-2-like protein;Acetylcholine receptor subunit alpha-type des-2): (Nematoda Life Stage, in situ reporter) PMID:9860996
- dkf-1 (Serine/threonine-protein kinase dkf-1): (Nematoda Life Stage, in situ reporter) PMID:16613841
- dop-5 (G-protein coupled receptors family 1 profile domain-containing protein): (Nematoda Life Stage, in situ reporter) PMID:27984591
- egl-3 (Neuroendocrine convertase 2): (Nematoda Life Stage, immunohistochemistry) PMID:11717360
- egl-5 (Homeobox protein egl-5): (Nematoda Life Stage, in situ reporter) PMID:35226663; (L4 larva Ce, in situ reporter) PMID:32814896; 1 more
- exc-7 (RRM domain-containing protein): (newly molted young adult hermaphrodite Ce, expression assay) PMID:32550450
- flp-11 (SPLDEEDFAPESPLQ-amide): (Nematoda Life Stage, in situ reporter) PMID:15236235
- flp-20 (FMRF-Like Peptide): (Nematoda Life Stage, in situ reporter) PMID:30146306; (Nematoda Life Stage, in situ reporter) PMID:33378642; 1 more
- flp-26 (GGAGEPLAFSPDMLSLRF-amide): (Nematoda Life Stage, in situ reporter) PMID:33378642
- frpr-1 (putative G-protein coupled receptor frpr-1): (Nematoda Life Stage, in situ reporter) PMID:34741504
- gab-1 (Gamma-aminobutyric acid receptor subunit beta): (Nematoda Life Stage, in situ reporter) PMID:27740909
- glc-3 (Ig-like domain-containing protein): (Nematoda Life Stage, in situ reporter) PMID:33378642
- glr-1 (Glutamate receptor 1): (Nematoda Life Stage, expression assay) PMID:7477294; (Nematoda Life Stage, in situ reporter) PMID:11222641; 2 more
- glr-2 (Glutamate receptor 2): (Nematoda Life Stage, in situ reporter) PMID:33378642; (Nematoda Life Stage, in situ reporter) PMID:15371514; 1 more
- glr-5 (GLutamate Receptor family (AMPA)): (Nematoda Life Stage, in situ reporter) PMID:11222641
- goa-1 (Guanine nucleotide-binding protein G(o) subunit alpha): (Nematoda Life Stage, in situ reporter) PMID:7886454
- gpa-16 (Guanine nucleotide-binding protein alpha-16 subunit): (Nematoda Life Stage, in situ reporter) PMID:10192394
- inx-13 (Innexin): (Nematoda Life Stage, in situ reporter) PMID:19621339
- inx-19 (Innexin-19): (Nematoda Life Stage, in situ reporter) PMID:23093425; (Nematoda Life Stage, in situ reporter) PMID:17512411
- inx-7 (Innexin;Innexin-7): (Nematoda Life Stage, in situ reporter) PMID:19621339
- kel-8 (BACK domain-containing protein;BTB domain-containing protein;Kelch-like protein 8): (Nematoda Life Stage, in situ reporter) PMID:16394099
- lgc-37 (Ligand-Gated ion Channel): (Nematoda Life Stage, in situ reporter) PMID:27740909
- lgc-38 (Gamma-aminobutyric acid receptor subunit beta): (Nematoda Life Stage, in situ reporter) PMID:27740909
- lim-7 (LIM/homeobox protein lim-7): (L4 larva Ce, in situ reporter) PMID:32814896
- lin-29 (C2H2-type domain-containing protein;Zinc finger transcription factor lin-29): (adult Ce, expression assay) PMID:30599092; (L4 larva Ce, expression assay) PMID:30599092
- lin-41 (Protein lin-41): (Nematoda Life Stage, expression assay) PMID:35622497
- mab-21 (Protein male abnormal 21): (Nematoda Life Stage, in situ reporter) PMID:11500979
- mab-9 (T-box protein 12): (Nematoda Life Stage, in situ reporter) PMID:10716947
- mec-6 (Mechanosensory abnormality protein 6): (Nematoda Life Stage, in situ reporter) PMID:12478294
- mps-3 (MiRP K channel accessory Subunit): (Nematoda Life Stage, in situ reporter) PMID:15799965
- mps-4 (MinK-related peptide, potassium channel accessory subunit protein 4): (Nematoda Life Stage, in situ reporter) PMID:15799965
- mpz-1 (PDZ domain-containing protein): (Nematoda Life Stage, in situ reporter) PMID:16890216
- ncam-1 (NCAM (neural cell adhesion molecule) homolog): (Nematoda Life Stage, in situ reporter) PMID:19341471
- nhr-83 (pseudo): (Nematoda Life Stage, in situ reporter) PMID:10545240
- nmr-1 (LITAF domain-containing protein): (Nematoda Life Stage, in situ reporter) PMID:11545720; (Nematoda Life Stage, in situ reporter) PMID:11222641; 1 more
- nmr-2 (Ionotropic glutamate receptor C-terminal domain-containing protein;PBPe domain-containing protein): (Nematoda Life Stage, in situ reporter) PMID:11222641
- nsy-7 (Transcription factor nsy-7): (L4 larva Ce, in situ reporter) PMID:32814896
- oig-1 (Immunoglobulin domain-containing protein oig-1): (Nematoda Life Stage, in situ reporter) PMID:33378642
- pdf-1 (Pigment dispersing factor homolog pdf-1): (Nematoda Life Stage, in situ reporter) PMID:33378642
- pdfr-1 (Calcitonin receptor-like protein 1): (Nematoda Life Stage, in situ reporter) PMID:23143519
- pnc-1 (nicotinamidase): (Nematoda Life Stage, in situ reporter) PMID:24753121
- rab-6.1 (Ras-related protein rab-6.1): (Nematoda Life Stage, in situ reporter) PMID:26891225
- rig-1 (neuRonal IGCAM): (Nematoda Life Stage, in situ reporter) PMID:19341471
- rig-6 (Contactin rig-6): (Nematoda Life Stage, in situ reporter) PMID:19341471
- sax-3 (Protein sax-3): (Nematoda Life Stage, in situ reporter) PMID:9458046; (Nematoda Life Stage, in situ reporter) PMID:33378642
- seb-3 (G_PROTEIN_RECEP_F2_4 domain-containing protein): (Nematoda Life Stage, in situ reporter) PMID:27321013
- ser-2 (G-protein coupled receptors family 1 profile domain-containing protein;Tyramine receptor Ser-2): (Nematoda Life Stage, in situ reporter) PMID:14568548
- twk-40 (Potassium channel domain-containing protein): (Nematoda Life Stage, in situ reporter) PMID:35482723
- unc-17 (Vesicular acetylcholine transporter unc-17): (Nematoda Life Stage, in situ reporter) PMID:26705699
- unc-3 (Transcription factor unc-3): (Nematoda Life Stage, in situ reporter) PMID:26705699
- unc-36 (Voltage-dependent calcium channel unc-36): (Nematoda Life Stage, in situ reporter) PMID:16838374
- unc-8 (Degenerin unc-8): (Nematoda Life Stage, in situ reporter) PMID:9010209
- unc-9 (Innexin;Innexin unc-9): (Nematoda Life Stage, in situ reporter) PMID:19621339
- vab-15 (Homeobox protein vab-15): (L4 larva Ce, in situ reporter) PMID:32814896; (Nematoda Life Stage, in situ reporter) PMID:11333230
- zag-1 (Zinc finger E-box-binding homeobox protein zag-1): (L4 larva Ce, in situ reporter) PMID:32814896; (Nematoda Life Stage, in situ reporter) PMID:30291162
- ZK673.11 (Protein aurora borealis): (Nematoda Life Stage, in situ reporter) PMID:32078631

Identifier: WBbt:0004094
Parent terms: is a lumbar left ganglion neuron; is a PVC
